Organism: Candida albicans SC5314
Source: Gene Ontology annotations
Aspect: cellular component
Evidence codes: IBA biological aspect of ancestor

Genes annotated directly (2):
- VAC7 (Vac7p): part of, IBA
- CAALFM_CR08430WA (uncharacterized protein): part of, IBA

GO term: PAS complex
A phosphatidylinositol kinase complex that contains a phosphatidylinositol-3-phosphate 5-kinase subunit (Fab1p in yeast; PIKFYVE in mammals), a kinase activator, and a phosphatase, and may also contain additional proteins; it is involved in regulating the synthesis and turnover of phosphatidylinositol 3,5-bisphosphate. In mammals the complex is composed of PIKFYVE, FIG4 and VAC14. In yeast it is composed of Atg18p, Fig4p, Fab1p, Vac14p and Vac7p.
Identifier: GO:0070772
Parent terms: is a transferase complex, transferring phosphorus-containing groups; is a membrane protein complex; part of vacuolar membrane
